# Ectopia pupillae

Organism: Homo sapiens
Source: Enrichr library Rare Diseases GeneRIF ARCHS4 Predictions
Set type: genes associated with a disease
Resource: https://www.ncbi.nlm.nih.gov/gene/about-generif

Genes (200):
ABL1, ACTN1, ADAM33, ADAMTS2, ADAMTSL1, ADGRA2, AEBP1, AFAP1, ANGPTL2, ANTXR1, ARHGEF17, ATN1, ATP2B4, BCAR1, BGN, BMP1, C1R, CALD1, CAVIN1, CCDC80, CD151, CD248, CD81, CDC42BPB, CDH11,
CHPF, CHPF2, CIC, CKAP4, CLIC4, CLMP, CNOT12, COL12A1, COL16A1, COL18A1, COL1A1, COL1A2, COL3A1, COL4A2, COL5A1, COL5A2, COL6A1, COL6A2, COL6A3, COPZ2, CREB3L1, CRIM1, CRTAP, CSPG4, CSRP1,
CTIF, CYB5R3, CYTH3, DDR2, DKK3, DVL3, ECE1, EFEMP2, EHD2, EMILIN1, EPAS1, EVC, EXT1, FBLN2, FBLN5, FBN1, FKBP10, FKBP9, FLNA, FN1, FRMD6, FSTL1, GAS6, GPC1, H6PD,
HDLBP, HEG1, HTRA1, IGFBP4, IGFBP6, IGFBP7, INF2, ISLR, ITGA11, ITGB1, ITGB5, JCAD, KANK2, KIRREL1, LAMA4, LAMB1, LAMB2, LAMC1, LAMP1, LIMS2, LMNA, LOX, LOXL1, LOXL2, LRP1,
LTBP2, LTBP3, LTBP4, LZTS2, MAP3K6, MAP4, MARVELD1, MEGF8, MFGE8, MMP14, MMP2, MPRIP, MRC2, MRGPRF, MXRA7, MXRA8, MYH9, MYL9, MYLK, MYO1C, MYOF, NAGLU, NCOR2, NDST1, NFATC4,
NFE2L1, NIBAN2, NID1, NID2, NUCB1, P3H3, PAMR1, PARVA, PCDHGA12, PCOLCE, PDGFRB, PDLIM7, PHLDB1, PIP5K1C, PLOD1, PLOD3, PLXNA1, PLXNB2, PODN, POFUT2, PRRX1, PTK7, PXDC1, PXDN, RAB11FIP5,
RCN3, RECK, RHBDF1, RP11-958N24.1, RPS6KA2, RRAS, RRBP1, SASH1, SCARF2, SDF4, SEC61A1, SELENON, SERPINH1, SH3PXD2A, SH3PXD2B, SHC1, SKI, SLC12A4, SLC39A13, SLC39A7, SLC4A2, SLIT3, SMTN, SNX33, SORBS3,
SPARC, SSC5D, SYDE1, TAGLN, TAOK2, TEAD1, TGFB1I1, THBS2, TIMP2, TLN1, TNS1, TNS2, TNS3, TPM4, TRAM2, TRIO, TSPAN4, TSPAN9, TTYH3, TWIST2, VASN, ZC3H7B, ZCCHC24, ZNF469, ZSWIM8
